protein modification by small protein conjugation
Drosophila melanogaster, Gene Ontology annotations

A protein modification process in which one or more groups of a small protein, such as ubiquitin or a ubiquitin-like protein, are covalently attached to a target protein.

Identifier: GO:0032446
Parent terms: is a protein modification by small protein conjugation or removal
Child terms with annotated genes: protein ubiquitination (222); protein sumoylation (11); protein urmylation (4); protein neddylation (9); protein ufmylation (5)
Aspect: biological process
Evidence codes: IBA biological aspect of ancestor; IDA direct assay; IEA electronic annotation; ISS sequence or structural similarity

Genes annotated directly (3):
- Atg7 (Autophagy-related 7): involved in, IDA PMID:23873149; ISS; IBA
- CG40045 (uncharacterized protein): involved in, IEA
- Ubc87F (Ubiquitin conjugating enzyme 87F): involved in, IEA

Further genes annotated to more specific terms (245):
Urm1, Uev1A, Ubc7, RpS27A, CG5823, Pex10, Traf6, ohgt, CG33981, CG33144, lwr, Mkrn1, Uba5, SkpD, Su(dx), Roc2, Sce, CG11700, SkpF, LUBEL, l(3)73Ah, APC7, tna, Roc1b, CG14646,
SkpA, Bruce, CG17721, CG8141, Cul1, CG7694, sordd1, SkpE, CG11777, Uba4, APC4, CG17030, Topors, Nedd8, Cul2, Nse1, CG12725, stc, abo, gcl, Diap2, dor, Ubc6, sip3, Cul6,
Cdc23, CG5347, elgi, hyd, Skp2, CG8188, RpL40, mib1, Fsn, CG17329, UbcE2M, ben, fzy, Ddrgk1, CG42784, Fbxl7, UbcE2H, mahj, CG10761, CG34308, Mrgn1, msl-2, ari-1, Cand1, Pex2,
CG4080, bon, Ubc10, Uba1, Fbw5, STUB1, ntc, slmb, hiw, Dora, Hecw, CG2218, CG42299, CG5334, CG9014, CG1812, Roc1a, Hakai, CG2924, Cnot4, fzr, Vhl, gzl, CG7275, pic,
Fancl, CG1317, rdx, sordd2, CG5555, CG11414, Uba2, SkpC, CG14322, sinah, Ubc2, Vps11, CG13481, Pex12, CG17717, dgrn, CG7376, CG7656, Cul5, Iru, Kpc1, Ufl1, snama, tey, Bre1,
CG2574, cerv, CG13442, Diap1, Ufm1, Ube4B, ctrip, CG9426, Ube3a, APC10, sina, Cdc27, Fbxl4, tn, Lztr1, Cbl, CG5087, Aos1, CG17019, Ufc1, RNF220, Smurf, CG16781, dnr1, mei-P26,
Herc4, qjt, mus302, APP-BP1, morgue, CG42300, ari-2, roq, Rchy1, ago, POSH, CG5111, mr, CG14739, Taf1, CG5440, CG6325, KLHL18, CG14435, CG9855, CG7747, vih, CG7220, CG3356, Usp14,
Nedd4, Ctu2, Ube4A, l(2)dtl, DCAF12, Sumo, Ubr1, Ubi-p5E, Cdc16, dbo, neur, Ubr3, Trim9, CG3473, CG32847, CG10254, CG15097, ida, Uba3, Ubc4, CG17754, eff, CG10646, CG10916, Prp19,
gol, CG10862, CG11658, park, Rnf11, mura, klhl10, SCCRO, CG4325, CG12477, Ubi-p63E, Cul4, Su(var)2-10, Rnf146, Cul3, Ctu1, CG31807, CG2681, Ubc84D, CG17991, SkpB, Ufd4, CG14983, Mul1, CG12362,
Trc8, HUWE1, Wdr24, dx, CG4502, Pli, nopo, CG33552, pall, Fem-1, CG5961, lmgA, CG13344, CG12099, sr, Ltn1, mib2, shtd, CG6966, HERC2
